Organism: Homo sapiens
Source: MSigDB 2026.2.Hs, GO biological process

Members (6):
- TGFB1 (transforming growth factor beta 1)
- CD300LF (CD300 molecule like family member f)
- SMURF1 (SMAD specific E3 ubiquitin protein ligase 1)
- SMURF2 (SMAD specific E3 ubiquitin protein ligase 2)
- SMAD6 (SMAD family member 6)
- CD300A (CD300a molecule)

Gene set: GOBP_NEGATIVE_REGULATION_OF_MYD88_DEPENDENT_TOLL_LIKE_RECEPTOR_SIGNALING_PATHWAY
negative regulation of MyD88-dependent toll-like receptor signaling pathway
Exact source: GO:0034125
